Organism: Mus musculus (genes given as human orthologs)
Source: Harmonizome dataset MPO Gene-Phenotype Associations
Set type: phenotype
Association: gene-phenotype associations from phenotyping studies of knockout mice
Measurement: association by various assays depending on phenotype

Genes (160):
ADORA3 AHR ALOX5 ALOX5AP ANXA5 APBA3 APCS APOE B4GALT1 BDKRB1 BID BIRC3 BTK CASP4 CAV1 CCKBR CCL13 CCL17 CCL3L3 CCL5 CCR1 CCR2 CCR4 CCR5 CCR6
CCR7 CCRL2 CD14 CD1D CD207 CD28 CD40 CD44 CD74 CD81 CD83 CEBPB CLEC4D CLEC4E CLIC4 CPA3 CREB3L3 CXCL10 CXCL6 CYSLTR1 CYSLTR2 ECM1 EDNRB EEF1A2 ENPP2
EPHB6 F2 F2R F2RL1 F3 FCER1A FCER1G FCGR2A FPR2 FUT7 GAB2 GCA GGT5 GNA11 HLA-DMA ICAM1 IDO1 IDO2 IFNG IFNGR1 IFNGR2 IGHM IKBKG IL12A IL12B
IL13RA2 IL15 IL17A IL17F IL18 IL1B IL1R1 IL21R IL3 IL33 IL34 IRAK2 IRAK4 ITGAL ITGB2 KIT LBP LITAF LTA LTA4H LTB4R LTB4R2 LTC4S LY96 MAP3K8
MAPKAPK2 MIF MMP19 MMP3 MS4A2 NFKBIB NLRP10 NLRP12 NLRP3 NOD2 NOS2 NPY1R NR1H3 NSMAF ORAI1 PARP1 PELI1 PGF PLA2G3 PLA2G5 PLA2R1 PTGDR PTGDR2 PTGDS PTGER1
PTGER4 PTGIR PTGS2 PTK2B PTPRC PYCARD RAG2 RELB RHOH S100A9 S1PR3 SELP SEMA4A SERPINB4 SPHK1 SPP1 STAT1 STIM1 STXBP2 SUV39H1 TERF2IP TGM2 TICAM1 TLR4 TNF
TNFRSF1A TNFRSF4 TNFSF4 TRADD TRIP10 TRPV1 TSLP TYROBP UBE2N VIPR2

Gene set: decreased acute inflammation
less than the expected early reaction of the microcirculation, characterized by movement of fluid and leukocytes from the blood into extravascular tissues; initiated by injury, infection, or local immune response (Mammalian Phenotype Ontology, MP_0005087)
Link: http://www.informatics.jax.org/searches/Phat.cgi?id=MP:0005087
